# ZNF92 (zinc finger protein 92)

Organism: Homo sapiens
Source: ChEA3 tissue library, circulatory
Content: genes co-expressed with the factor in samples of this tissue

Co-expressed genes (300):
TERB1, RPL18AP15, RP5-1174J21.1, AC025750.5, SMIM35, SRRM1P3, RP11-388B24.4, RPL23AP38, ARL6IP1P2, RP13-198D9.4, RP4-814D15.2, AC009362.2, RP5-875O13.6, RP11-156G14.6, RP11-174N3.4, RP1-273G13.2, FAM178B, RP11-14K2.1, RP4-799P18.5, FRMD8P1, ILDR1, RPL34P18, RPS20P1, RPL31P28, FASLG,
RPL17P11, GZMA, PAEP, AC007325.1, AL049794.1, SLC39A5, RPL21P122, AC098831.4, AC093142.2, RPS19P3, BIK, RP11-302F12.4, RP11-10F11.4, RP11-1217F2.1, RPSAP73, RPS15AP18, AL355480.4, RP11-190C22.1, CNBD2, RPL31P7, HIGD1AP14, RPL30P11, RPS19P1, NEU4, SSX5,
CLPS, RPL37P2, MIA, FCGR1CP, TRAJ4, FAM133CP, CTD-2057J6.2, GS1-115M3.4, CYCSP1, TTLL10, ASZ1, ZNF157, RP5-882O7.1, MORF4L1P5, RP3-477M7.5, RP11-214O14.1, RP11-561N12.2, GPR19, RPS29P12, WNT10A, EFCAB14P1, SUGT1P2, TMPRSS11CP, RP11-102M11.1, MTCO2P33,
LINC03040, KLF2P1, CTD-2647E9.1, LAIR2, RP11-790I12.6, RP11-589N15.1, CALM1P1, RP11-63A23.2, CTD-2309H9.4, HCG4P11, ATP5MKP1, SETP7, TMPOP1, GARIN4, RP11-820K3.3, RPL37P1, ELOCP29, TRAV5, C1GALT1P1, KLF3P1, AOC1, RPL11P5, CYCSP43, CCDC28A-AS1, NDUFB9P1,
PTP4A1P5, RP11-618I10.3, AGGF1P9, CTD-2200P10.3, CPA3, RP11-269C4.1, RP11-704M14.2, C1DP4, ZAR1L, SULT6B1, SMIM11P1, HMGN2P9, EIF4E2P2, TPSD1, H2BC2P, RP11-164O23.5, NDUFS5P3, GOLGA8F, GPATCH11P1, AL132640.1, RPL23AP69, FADS2B, HMGN2P10, RP1-249H1.3, CYCSP30,
RP5-1099D15.1, RP11-158I9.1, RP11-622A1.1, CCL8, RPL39P28, RP11-366M4.17, UGT2B4, RPL23AP19, SDR42E2, TRAJ32, AGGF1P6, RP3-370M22.8, RPL23AP16, RP11-834C11.12, RP11-377K22.2, OR10AA1P, OR4F13P, MRPL40P1, RP11-791G16.5, CTC-398G3.1, NDUFB9P2, ZNF569, RP11-268I9.4, RPL21P24, DPPA5P1,
CEACAM4, MYBPC2, RPL37P10, EMX1, RPL31P9, AC004920.2, ZSCAN10, TMPRSS3, RP11-178C3.1, RP11-402P6.6, GPR55, FFAR1, CYCSP44, GOLGA8G, CTD-2006C1.13, CALM1P2, CRLF2, MTCO3P8, PIK3R6, HIGD1AP3, TMPRSS11A, HMGN2P34, FOXE1, NEURL1, SNRPEP5,
AC074338.4, RP11-331H13.1, CTD-2353N24.1, RP11-829H16.1, EIF1P1, NBPF2P, FCF1P7, XTBD1P2, ITIH4, RPS26P43, CTC-470C15.1, RP11-420K14.1, RP6-22P16.1, RP11-446P9.1, RP11-141C7.5, TMEM114, RPL23AP89, SKAP1, HMGB3P18, TRBJ2-1, RP11-68I18.2, TMSB4XP2, AC098614.1, RPS7P6, TCHH,
HIGD1AP12, RPS15AP1, SNTN, CTD-2218G20.1, MRPS18CP4, RUNX3, CTD-2509G16.1, EXD1, RP11-78H18.2, AC007906.1, RP11-193H5.8, GFI1, AC092651.1, AL049758.2, LYSMD2, OR2T11, BAAT, ZNF735, RP11-553E24.1, NCF1B, RP11-1094M14.7, CXCR6, ASGR2, RPS15AP17, RP11-218F4.2,
NRN1L, RPL34P6, AC073610.5, BARX1, RPL39P33, BCL11B, NDUFB4P12, CIR1P1, H3P44, RPL31P12, RP11-67P15.1, FOXH1, EIF3KP3, FAUP2, RPL13AP, TRAJ50, LAMTOR3P2, RP5-1106E3.1, CD2, CICP12, AC006042.8, CST5, C19orf38, TRGV4, IGHVII-23-1,
RP5-1118D24.2, CYCSP28, RP5-1052M9.1, HDC, IL2, RPL34P34, RP11-325O24.5, RPL17P2, KRT8P30, PBX4, RP11-346C16.4, CTD-2299I21.1, RP11-383G6.4, AC133965.1, RPL23AP73, VSIG1, RP13-444K19.1, CD247, RPL12P47, RP3-507I15.1, P2RY10, AF241726.2, FUT3, AC093826.1, LGALS7B,
KRT42P, RP11-69L16.5, RPL31P35, RP11-366M4.15, AURKAP1, RP11-416H1.1, SH3GL3, FBXW10, AC068044.1, RP11-410C4.1, H3P36, RPL37P15, HMGN2P24, WFDC8, ELOCP33, RP11-402J6.3, PNRC2P1, FAM238A, RPS20P21, C1DP2, RP11-19G24.2, RP5-828K20.1, ZNF17, RP11-389O22.4, RP11-382N13.1
